# regulation of circadian rhythm

Organism: Homo sapiens
Source: Harmonizome dataset GO Biological Process Annotations 2015
Set type: biological process

Any process that modulates the frequency, rate or extent of a circadian rhythm. A circadian rhythm is a biological process in an organism that recurs with a regularity of approximately 24 hours. (Gene Ontology, GO_0042752)

Genes (84):
ADA, ADCY1, ADORA1, ALB, ATOH7, BHLHE40, BMAL1, BMAL2, BTRC, CCAR2, CHRNB2, CIPC, CRH, CRTC1, CRY1, CRY2, CSNK1D, DRD2, DRD3, DRD4, EZH2, FBXL21P, FBXL3, FBXW11, GHRH,
GHRL, HCRTR1, HCRTR2, HNRNPD, ID2, IL6, KLF10, MAGED1, MAPK10, MAPK8, MAPK9, MTA1, NKX2-1, NLGN1, NOCT, NONO, NPY2R, NR1D1, NR1D2, NR1H3, NR2F6, OPN3, OPN4, PER1, PER2,
PER3, PHLPP1, PML, PPARA, PPARG, PPARGC1A, PPP1CA, PPP1CB, PPP1CC, PRKAA1, PRKAA2, PRKCG, PRKDC, PROX1, PSPC1, PTGDS, RBM4, RBM4B, ROCK2, RORA, RORC, SFPQ, SIN3A, SOX14, SUV39H1,
SUV39H2, THRAP3, TIMELESS, TOP2A, TP53, UBE3A, USP2, UTS2, UTS2R

Link: http://amigo.geneontology.org/amigo/term/GO:0042752
